Organism: Mus musculus (genes given as human orthologs)
Source: Harmonizome dataset MGI Mouse Phenotype Associations 2023
Set type: phenotype
Association: gene-phenotype associations from phenotyping studies of knockout mice
Measurement: association by various assays depending on phenotype

Genes (7):
- ARHGEF1 (Rho guanine nucleotide exchange factor 1)
- ARPC1B (actin related protein 2/3 complex subunit 1B)
- BACH2 (BACH transcriptional regulator 2)
- COG6 (component of oligomeric golgi complex 6)
- DPH6 (diphthamine biosynthesis 6)
- IL27 (interleukin 27)
- SIK3 (SIK family kinase 3)

Set: increased KLRG1-positive CD4-positive, CD25-positive, alpha-beta regulatory T cell number
increase in the number of KLRG1+ CD4+, CD25+, alpha-beta regulatory T cell number positive for KLRG1, a marker associated with activation (Medical Subject Headings)
